Gene list: sek-1
Species: Caenorhabditis elegans
Database: WormEnrichr library PPI Hubs BioGRID 2018
Set type: interaction partners of the named gene

Genes (9):
- pal-1 (Homeobox protein pal-1)
- snt-4 (C2 domain-containing protein)
- eif-2Balpha (Translation initiation factor eIF2B subunit alpha)
- alh-9 (Putative aldehyde dehydrogenase family 7 member A1 homolog)
- pas-5 (Proteasome subunit alpha type-5)
- zipt-7.2 (Zinc transporter zipt-7.2)
- gln-3 (Glutamine synthetase;glutamine synthetase)
- nhr-6 (Nuclear hormone receptor family member nhr-6)
- mfb-1 (F-box domain-containing protein)
